# Lymphocyte, Bone marrow

Organism: Homo sapiens
Source: CellMarker 2.0
Tissue: Bone marrow
Condition: normal

Marker genes (9):
- CD19 (CD19 molecule): experiment (PMID 33087716)
- CD2 (CD2 molecule): experiment (PMID 9154386)
- CD22 (CD22 molecule): experiment (PMID 33087716)
- CD3: experiment (PMID 33087716)
- CD4 (CD4 molecule): experiment (PMID 20546907, 9154386)
- CD8A (CD8 subunit alpha): reported as CD8; experiment (PMID 20546907, 9154386)
- DNTT (DNA nucleotidylexotransferase): experiment (PMID 2473798)
- ITGAM (integrin subunit alpha M): experiment (PMID 33087716)
- SASH3 (SAM and SH3 domain containing 3): review (PMID 33876203)

Cell Ontology: CL:0000542
Papers: Phenotypic heterogeneity of TDT+ cells in the blood and bone marrow: implications for surveillance of residual leukemia. Blood 1989 (PMID 2473798) | Immunophenotyping of human dendriform cells from the conjunctival epithelium. Current eye research 1997 (PMID 9154386) | Immunohematologic reconstitution in pediatric patients after T cell-depleted HLA-haploidentical stem cell transplantation for thalassemia. Biology of blood and marrow transplantation : journal of the American Society for Blood and Marrow Transplantation 2010 (PMID 20546907) | Clonal evolution of acute myeloid leukemia revealed by high-throughput single-cell genomics. Nature communications 2020 (PMID 33087716) | SASH3 variants cause a novel form of X-linked combined immunodeficiency with immune dysregulation. Blood 2021 (PMID 33876203)
